GO term: tubulin deacetylase activity
Species: Sus scrofa
Database: Gene Ontology annotations
Description: Catalysis of the reaction: N-acetyl(alpha-tubulin) + H2O = alpha-tubulin + acetate.
Identifier: GO:0042903
Parent terms: is a hydrolase activity, acting on carbon-nitrogen (but not peptide) bonds, in linear amides; is a protein lysine deacetylase activity
Aspect: molecular function
Evidence codes: IBA biological aspect of ancestor; IEA electronic annotation

Genes annotated directly (2):
- HDAC6 (histone deacetylase 6): enables, IBA; IEA
- SIRT2 (sirtuin 2): enables, IEA
